Organism: Homo sapiens
Source: Harmonizome dataset HMDB Metabolites of Enzymes
Set type: metabolite
Association: protein-metabolite associations by manual literature curation
Measurement: association by literature curation

Genes (34):
- MOGAT3 (monoacylglycerol O-acyltransferase 3)
- APOA5 (apolipoprotein A5)
- LIPE (lipase E, hormone sensitive type)
- PNLIPRP2 (pancreatic lipase related protein 2 (gene/pseudogene))
- PNPLA4 (patatin like domain 4, phospholipase and triacylglycerol lipase)
- CETP (cholesteryl ester transfer protein)
- MOGAT1 (monoacylglycerol O-acyltransferase 1)
- SLC27A1 (solute carrier family 27 member 1)
- PNLIPRP1 (pancreatic lipase related protein 1)
- CD36 (CD36 molecule (CD36 blood group))
- P4HB (prolyl 4-hydroxylase subunit beta)
- LIPC (lipase C, hepatic type)
- CEL (carboxyl ester lipase)
- MOGAT2 (monoacylglycerol O-acyltransferase 2)
- APOC3 (apolipoprotein C3)
- PNLIP (pancreatic lipase)
- APOE (apolipoprotein E)
- PLB1 (phospholipase B1)
- LIPG (lipase G, endothelial type)
- CPT2 (carnitine palmitoyltransferase 2)
- DGAT2 (diacylglycerol O-acyltransferase 2)
- CES1 (carboxylesterase 1)
- MGLL (monoglyceride lipase)
- CPT1B (carnitine palmitoyltransferase 1B)
- LIPA (lipase A, lysosomal acid type)
- APOA4 (apolipoprotein A4)
- LPL (lipoprotein lipase)
- MTTP (microsomal triglyceride transfer protein)
- APOA1 (apolipoprotein A1)
- CPT1A (carnitine palmitoyltransferase 1A)
- DGAT1 (diacylglycerol O-acyltransferase 1)
- PNPLA3 (patatin like domain 3, 1-acylglycerol-3-phosphate O-acyltransferase)
- APOB (apolipoprotein B)
- LIPF (lipase F, gastric type)

Gene set: TG(24:0/24:1(15Z)/20:2n6)
Link: http://www.hmdb.ca/metabolites/HMDB47352
